Organism: Rattus norvegicus
Source: Gene Ontology annotations
Aspect: molecular function
Evidence codes: IDA direct assay; ISO sequence orthology

Genes annotated directly (3):
- H19 (H19 imprinted maternally expressed transcript): enables, IDA (part of cellular response to hydrogen peroxide; has input RNAcentral:URS0000476BE1_10116; part of cellular response to hydrogen peroxide; has input RNAcentral:URS00005743AE_10116) PMID:26038570
- Pvt1 (Pvt1 oncogene): enables, ISO
- Oip5-as1 (OIP5 antisense RNA 1): enables, ISO

GO term: miRNA inhibitor activity via base-pairing
Stops, prevents or reduces the activity of miRNA-mediated gene silencing activity by base-pairing with a target miRNA. An example of this activity is mediated by long non-coding RNAs (lncRNAs).
Identifier: GO:0140869
Synonyms: miRNA binding involved in posttranscriptional gene silencing
Parent terms: is a miRNA binding; is a molecular function inhibitor activity
